Organism: Rattus norvegicus
Source: miEAA, miRWalk GO mature

microRNAs (1):
rno-miR-208a-3p

microRNA set: GO0090398 cellular senescence
